Calcific Pancreatitis
Rattus norvegicus, Rat Genome Database disease ontology annotations

Identifier: DOID:9005013
Synonyms: calcific chronic pancreatitis; chronic calcifying pancreatitis
Parent terms: is a chronic pancreatitis
Evidence codes: ISO sequence orthology

Genes annotated directly (2):
- Cftr (CF transmembrane conductance regulator): ISO from ClinVar PMID:11379874
- Reg1a (regenerating family member 1 alpha): ISO PMID:3147713
